Sphinganine 1-phosphate
Homo sapiens, Harmonizome dataset HMDB Metabolites of Enzymes

A sphingoid 1-phosphate that is the monophosphorylated derivative of sphinganine. (Chemical Entities of Biological Interest Ontology, CHEBI_16893)

Link: http://www.hmdb.ca/metabolites/HMDB01383
Set type: metabolite
Association: protein-metabolite associations by manual literature curation
Measurement: association by literature curation

Genes (47):
- PIGT (phosphatidylinositol glycan anchor biosynthesis class T)
- GLTPD2 (glycolipid transfer protein domain containing 2)
- PIGY (phosphatidylinositol glycan anchor biosynthesis class Y)
- PIGU (phosphatidylinositol glycan anchor biosynthesis class U)
- PIGH (phosphatidylinositol glycan anchor biosynthesis class H)
- PLPP2 (phospholipid phosphatase 2)
- PIGV (phosphatidylinositol glycan anchor biosynthesis class V)
- PLEKHA8 (pleckstrin homology domain containing A8)
- CD1D (CD1d molecule)
- PIGB (phosphatidylinositol glycan anchor biosynthesis class B)
- PIGF (phosphatidylinositol glycan anchor biosynthesis class F)
- PIGZ (phosphatidylinositol glycan anchor biosynthesis class Z (Gwada blood group))
- PIGS (phosphatidylinositol glycan anchor biosynthesis class S)
- PLPP1 (phospholipid phosphatase 1)
- B3GALT5 (beta-1,3-galactosyltransferase 5)
- B3GNT5 (UDP-GlcNAc:betaGal beta-1,3-N-acetylglucosaminyltransferase 5)
- CD1B (CD1b molecule)
- SGPL1 (sphingosine-1-phosphate lyase 1)
- GM2A (ganglioside GM2 activator)
- PIGC (phosphatidylinositol glycan anchor biosynthesis class C)
- PIGP (phosphatidylinositol glycan anchor biosynthesis class P)
- CD1A (CD1a molecule)
- SPHK2 (sphingosine kinase 2)
- PIGQ (phosphatidylinositol glycan anchor biosynthesis class Q)
- PLPP3 (phospholipid phosphatase 3)
- PIGN (phosphatidylinositol glycan anchor biosynthesis class N)
- PIGA (phosphatidylinositol glycan anchor biosynthesis class A)
- PIGO (phosphatidylinositol glycan anchor biosynthesis class O)
- PIGL (phosphatidylinositol glycan anchor biosynthesis class L)
- GBA2 (glucosylceramidase beta 2)
- GPAA1 (glycosylphosphatidylinositol anchor attachment 1)
- GLTP (glycolipid transfer protein)
- SGPP1 (sphingosine-1-phosphate phosphatase 1)
- SGPP2 (sphingosine-1-phosphate phosphatase 2)
- LBP (lipopolysaccharide binding protein)
- PIGM (phosphatidylinositol glycan anchor biosynthesis class M)
- CPTP (ceramide-1-phosphate transfer protein)
- NPC2 (NPC intracellular cholesterol transporter 2)
- PIGK (phosphatidylinositol glycan anchor biosynthesis class K)
- GBGT1 (globoside alpha-1,3-N-acetylgalactosaminyltransferase 1 (FORS blood group))
- PIGG (phosphatidylinositol glycan anchor biosynthesis class G (EMM blood group))
- SPHK1 (sphingosine kinase 1)
- PIGW (phosphatidylinositol glycan anchor biosynthesis class W)
- PLEKHA8P1 (pleckstrin homology domain containing A8 pseudogene 1)
- PIGX (phosphatidylinositol glycan anchor biosynthesis class X)
- CD1E (CD1e molecule)
- CD1C (CD1c molecule)
